temtamy preaxial brachydactyly syndrome
Caenorhabditis elegans, Alliance of Genome Resources disease annotations

A syndrome that is characterized by brachydactyly, hyperphalangism of digits, facial dysmorphism, dental anomalies, sensorineural hearing loss, delayed motor and mental development, and growth retardation and has material basis in homozygous mutation in the CHSY1 gene.

Identifier: DOID:0050814
Synonyms: CHSY1-RELATED CONDITION; Preaxial brachydactyly syndrome, Temtamy type; TPBS
Parent terms: is a brachydactyly; is a autosomal recessive disease; is a intellectual disability; is a syndrome; is a Mouth Abnormalities; is a Deafness; is a Tooth Abnormalities
Evidence codes: IEA electronic annotation

Associated genes (1):
- sqv-5 (Chondroitin sulfate synthase sqv-5;Hexosyltransferase): implicated via orthology, IEA based on CHSY1 (Hsa)
